Organism: Aspergillus nidulans FGSC A4
Source: Gene Ontology annotations
Aspect: molecular function
Evidence codes: IEA electronic annotation

Genes annotated directly: enables, IEA (9):
ANIA_04957, ANIA_06985, ANIA_01568, ANIA_00929, ANIA_06824, ANIA_03916, ANIA_08837, ANIA_03499, ANIA_05589

Further genes annotated to more specific terms (187):
ANIA_00034, ANIA_00039, ANIA_00124, ANIA_00144, ANIA_00156, ANIA_00270, ANIA_00576, ANIA_00699, ANIA_00988, ANIA_01097, ANIA_01176, ANIA_01296, ANIA_01485, ANIA_01653, ANIA_01665, ANIA_01680, ANIA_01694, ANIA_01789, ANIA_01854, ANIA_01867, ANIA_02054, ANIA_02180, ANIA_02265, ANIA_02269, ANIA_02272,
ANIA_02363, ANIA_02373, ANIA_02473, ANIA_02581, ANIA_02638, ANIA_02766, ANIA_02927, ANIA_02943, ANIA_03001, ANIA_03065, ANIA_03102, ANIA_03110, ANIA_03177, ANIA_03181, ANIA_03214, ANIA_03223, ANIA_03450, ANIA_03530, ANIA_03575, ANIA_03641, ANIA_03946, ANIA_04113, ANIA_04189, ANIA_04255, ANIA_04279,
ANIA_04447, ANIA_04483, ANIA_04536, ANIA_04563, ANIA_04709, ANIA_04717, ANIA_04818, ANIA_04935, ANIA_04936, ANIA_04980, ANIA_05144, ANIA_05211, ANIA_05494, ANIA_05529, ANIA_05666, ANIA_05674, ANIA_05728, ANIA_05751, ANIA_05757, ANIA_05759, ANIA_05815, ANIA_05822, ANIA_05973, ANIA_06044, ANIA_06192,
ANIA_06207, ANIA_06339, ANIA_06347, ANIA_06363, ANIA_06367, ANIA_06508, ANIA_06758, ANIA_06768, ANIA_06820, ANIA_06880, ANIA_06943, ANIA_07104, ANIA_07123, ANIA_07185, ANIA_07321, ANIA_07502, ANIA_07537, ANIA_07563, ANIA_07572, ANIA_07666, ANIA_07678, ANIA_07695, ANIA_07737, ANIA_07754, ANIA_07945,
ANIA_07986, ANIA_07995, ANIA_08190, ANIA_08261, ANIA_08443, ANIA_08751, ANIA_08827, ANIA_08830, ANIA_08836, ANIA_08843, ANIA_09048, ANIA_09302, ANIA_09446, ANIA_09461, ANIA_10019, ANIA_10054, ANIA_10082, ANIA_10156, ANIA_10193, ANIA_10196, ANIA_10325, ANIA_10462, ANIA_10472, ANIA_10515, ANIA_10567,
ANIA_10646, ANIA_10762, ANIA_10791, ANIA_10800, ANIA_10824, ANIA_10844, ANIA_10869, ANIA_10895, ANIA_10937, ANIA_11032, ANIA_11033, ANIA_11040, ANIA_11050, aromA, atg1, atrA, bck1, bud32, cbk1, clp1, cmkA, cpcC, erg12, fmn1, fmp52,
fphA, grc3, hxkA, imeB, ireA, kfsA, kin1, kin28, mpkB, mpkC, nikA, nimA, nimX, pbsA, pkaA, pkcA, pkhB, pkiA, plkA, ptkA, sakA, sC, schA, sD, sepH,
snf4, sskB, ssn3, ste20, ste7, stt4, tcsA, tcsB, tel1, tor, xkiA, ypdA

GO term: phosphotransferase activity, alcohol group as acceptor
Catalysis of the transfer of a phosphorus-containing group from one compound (donor) to an alcohol group (acceptor).
Identifier: GO:0016773
Parent terms: is a transferase activity, transferring phosphorus-containing groups
Child terms with annotated genes: tRNA 2'-phosphotransferase activity (1); NAD+ kinase activity (2); adenylylsulfate kinase activity (2); choline kinase activity (1); dephospho-CoA kinase activity (7); ATP-dependent diacylglycerol kinase activity (1); dolichol kinase activity (1); ethanolamine kinase activity (2); galactokinase activity (1); glycerol kinase activity (2); glycerone kinase activity (1); hexokinase activity (4); homoserine kinase activity (1); hydroxyethylthiazole kinase activity (1); ketohexokinase activity (1); mevalonate kinase activity (1); pantothenate kinase activity (1); protein kinase activity (130); pyruvate kinase activity (1); ribokinase activity (1); shikimate kinase activity (1); D-xylulokinase activity (1); phosphofructokinase activity (4); pyridoxal kinase activity (1); sphingosine kinase activity (1); riboflavin kinase activity (1); glycerate kinase activity (1); hydroxymethylpyrimidine kinase activity (1); D-ribulokinase activity (2); nucleoside kinase activity (2); NADH kinase activity (1); LPPG:FO 2-phospho-L-lactate transferase activity (1); glycerate 2-kinase activity (1); gluconokinase activity (2); glucosamine kinase activity (1); triokinase activity (1); polynucleotide 5'-hydroxyl-kinase activity (4); inositol tetrakisphosphate kinase activity (2); inositol trisphosphate kinase activity (2); phosphatidylinositol kinase activity (6); protein-ribulosamine 3-kinase activity (1); inositol pentakisphosphate kinase activity (1)
